Organism: Homo sapiens
Source: Harmonizome dataset GeneRIF Biological Term Annotations
Set type: biological term
Association: gene-biological term associations from literature-supported statements describing functions of genes
Measurement: association by literature curation

Genes (8):
- ATM (ATM serine/threonine kinase)
- BMI1 (BMI1 proto-oncogene, polycomb ring finger)
- CDC25B (cell division cycle 25B)
- ETV1 (ETS variant transcription factor 1)
- MAPK14 (mitogen-activated protein kinase 14)
- MAPKAPK2 (MAPK activated protein kinase 2)
- MAPKAPK3 (MAPK activated protein kinase 3)
- PABPC1 (poly(A) binding protein cytoplasmic 1)

Gene list: mapkap
